# G-protein beta-subunit binding

Organism: Rattus norvegicus
Source: Gene Ontology annotations
Aspect: molecular function
Evidence codes: IBA biological aspect of ancestor; IDA direct assay; IEA electronic annotation; IPI physical interaction; ISO sequence orthology; ISS sequence or structural similarity

Binding to a G-protein beta subunit.

Genes annotated directly (13):
- Rgs11 (regulator of G-protein signaling 11): enables, ISO
- Gnas (GNAS complex locus): enables, IDA PMID:12486122
- Rgs7 (regulator of G-protein signaling 7): enables, IPI with Gnb5 PMID:10840031; ISO
- Gng13 (G protein subunit gamma 13): enables, IEA; ISO
- Dynlt1 (dynein light chain Tctex-type 1): enables, ISO
- F2r (coagulation factor II (thrombin) receptor): enables, ISS; ISO
- Cct5 (chaperonin containing TCP1 subunit 5): enables, ISS; IEA; ISO
- Plcb3 (phospholipase C beta 3): enables, ISO
- Rasd2 (RASD family, member 2): enables, IBA; ISO
- F2rl1 (F2R like trypsin receptor 1): enables, ISS; IEA; ISO
- Gria1 (glutamate ionotropic receptor AMPA type subunit 1): enables, IDA PMID:19942860
- Oprm1 (opioid receptor, mu 1): enables, IPI with Gnas PMID:19682558; IBA
- Rasd1 (ras related dexamethasone induced 1): enables, IBA

Genes annotated directly: enables, IEA (12):
Gngt1, Gng11, Gng8, Gng10, Gngt2, Gng7, Gng4, Gng12, Gng3, Gng2, Gng5, Gng14

Identifier: GO:0031681
Synonyms: G-beta protein subunit binding
Parent terms: is a protein binding
